Organism: Danio rerio
Source: Gene Ontology annotations
Aspect: molecular function
Evidence codes: IBA biological aspect of ancestor; IEA electronic annotation; ISS sequence or structural similarity

Genes annotated directly (2):
- ufsp2 (ufm1-specific peptidase 2): enables, ISS; IBA; IEA
- zup1 (zinc finger containing ubiquitin peptidase 1): enables, IEA

GO term: deUFMylase activity
A thiol-dependent isopeptidase activity that cleaves UFM1 from a target protein to which it is conjugated.
Identifier: GO:0071567
Synonyms: UFM1 hydrolase activity
Parent terms: is a cysteine-type peptidase activity; is a ubiquitin-like protein peptidase activity
